# eye morphogenesis (GO:0048592)

Organism: Mus musculus
Source: miEAA, GO Annotations indirect mature

microRNAs (3):
- mmu-miR-340-5p
- mmu-miR-34a-5p
- mmu-miR-541-5p
